# Reticulocytes

Organism: Mus musculus
Source: PanglaoDB
Organ: Blood
Germ layer: Mesoderm

Canonical markers (8):
Folr1 Itga4 Ruvbl1 Cd36 Slc11a2 Tfrc Ube2o Ucp3
